Pathway: procaine pharmacodynamics pathway
Species: Rattus norvegicus
Database: Rat Genome Database Pathway Ontology annotations
Description: The pathway of procaine-target interaction and of the biochemical or physiological responses to drug. Genetic variations can cause differences in the response of the organism to the drug.
Identifier: PW:0001857
Parent terms: is a procaine drug pathway
Evidence codes: ISO sequence orthology

Genes annotated directly: ISO from SMPDB (30):
Atp1b1 Adra1a Atp1b4 Cacna1a Chrna4 Slc6a3 Pomc Scn10a Cacna2d2 Atp1a4 Grin3a Kcnip2 Slc6a2 Grin1 Oprm1 Htr1a Fxyd2 Scn1b Drd1 Chrnb2 Cacnb1 Kcnd2 Slc6a4 Atp1b2 Atp1a1
Atp1b3 Atp1a3 Pcsk2 Grin2a Atp1a2
